Organism: Homo sapiens
Source: ChEA3 tissue library, fibroblast
Content: genes co-expressed with the factor in samples of this tissue

Co-expressed genes (300):
RP11-88H1.1, RP11-144C15.2, SMIM43, RP11-741G21.1, AC079305.5, TXNP2, KRT18P10, TRIM2, BTF3P8, OR7E55P, RP11-267N12.2, ALKBH3, RRP9, KRT18P3, RPL17P11, CATSPER2, ZNF32, KRT18P37, NBPF26, TXNL4B, PHETA2, FAIM, RPS23P9, IFT43, ZDHHC21,
SLU7, IQUB, IKBKE, GTF2IP7, NRG3, CLPX, THAP2, COX6A1P3, AC016142.1, AC104981.1, AL133335.1, GART, RP11-67P15.1, DEFB122, APOBEC4, AC109829.1, RP11-536C10.12, RP11-295P22.4, BP-2168N6.1, MICU3, COX6B1P4, ZNF486, GJD4, NEIL2, BANF1P4,
RP11-546B8.3, RP11-687F6.4, FAM153A, IMPG1, CCDC28A, ERICH5, C12orf71, KRT18P41, AC055733.1, RPL34P34, CTD-2192J16.20, CTC-498M16.3, RP11-38G5.3, IDE, OR7E66P, KRT18P55, AC012501.3, PIGC, RP11-422P24.9, ANKDD1A, PBOV1, RP11-270L13.1, OR7E38P, ZNF230, ADH7,
RP11-227H4.1, RPL21P65, CCL15, RP11-1082L8.1, RBFA, TMEM239, RP11-388M20.7, AP001052.1, OR7M1P, AC010412.1, AC022405.1, RP11-108M12.2, STPG2, RP5-875O13.6, AOAH, EIF4BP6, RPL36AP48, AC017081.1, AC017081.3, ILDR1, AMD1P1, AC005336.5, RP11-709A23.2, AC007163.1, RP11-632K21.3,
HPGDS, ERLEC1, AC004383.3, ARMH2, RAC1P1, TMBIM4, AC125232.1, SPATA12, RP13-582O9.6, DPH7, RP11-36C20.1, RP3-481A17.1, TXNL1, AC020983.5, RP11-857B24.2, ZNF540, IFTAP, COMMD2, UBXN2B, RP11-720N19.1, FOXD4L5, ZP2, CTD-2561J22.3, PIGF, DXO,
SYF2, PMCHL1, ZNG1E, WDR45, TAFA2, PLA2G2D, EID2B, NCAPGP1, GCSAML, PPP1R11, ANKRD39, TACO1, NFXL1, TRIAP1, CENPS-CORT, PPIG, RP11-325E5.4, GAGE1, CSTF1, KRT18P11, ELF2, SLIRP-OT1, OLIG2, EIF3EP2, RPS10P21,
TMEM208, RP11-767N6.2, SYT10, LRRC47, CCSER2, PATE2, CENPBD1P, OR10V3P, RPL7P26, PHOSPHO2, RRP36, EEIG1, IFT88, RP1-91J24.1, RP11-763B22.7, DPY30, MTIF3, RPL9P18, PCOTH, VAMP4, AC092651.1, AC066692.3, RP11-290L7.5, AC109829.2, SPACA7,
HSPE1P13, CH17-164J11.1, RPL36P19, RIOK2, SPATA45, CH17-472G23.2, HNRNPH2, SNRPCP3, SLTM, IFT172, CHURC1, ALG11, NCK1, ALKBH4, SLC30A4, VCPKMT, RPL30P11, SQOR, RP11-93M12.1, GPR155, AL137860.1, AF146191.1, LRRC7, RP11-357G3.2, AIMP1P2,
UNC50, RARRES2P4, STAG3L1, GLYATL1P1, FLRT3, RP11-502F1.2, AC007906.1, HNRNPA1P45, MYL12B, EDARADD, TAF7, RP3-355L5.3, TFIP11, TMEM150B, SLC22A15, BZW2, SUGT1P3, RP4-687K1.2, TMCO1, ATAT1, DYNC2LI1, TCP11, CCDC60, KCNT2, KMT5B,
ADORA2B, AL022067.1, PSMG1, MRPS9, PHYH, TPTE2P6, EIF4BP7, UQCRBP1, PLPP5, RPL23AP53, BLVRA, UBE2D3P3, QDPR, AC107081.1, C9orf152, MROH7-TTC4, RP11-159F24.2, PPP4R1L, ZNF224, KRT18P59, RGN, CYP4V2, RP11-402K9.1, RIPPLY2, VN1R2,
RP11-220H4.6, FHAD1, B3GLCT, IL10, RP11-804F13.2, RWDD3, GAL3ST4, POLR3GP2, RP11-571M6.15, ACSM6, MATN3, RPL35AP26, AARD, BBOF1, FBXW12, PRAM1, SEPTIN12, CAPZA2, SPAG8, RPL3P9, ANXA2R, PSMD12, TRIM52, GLYATL1P2, HNRNPA1P41,
TMUB2, RP11-428G5.7, TNXA, CCDC142, RPL7AP30, TAL1, SEPTIN7, NDUFV2P1, RP11-697E2.9, UBA7, DCPH1, LARP7P3, C1QBPP2, FAM161B, RP3-472M2.2, RAB28, AL590235.1, NOP58, ARLN, RP11-611O2.3, LY6G5C, COPS4, SDR16C6P, CIMIP2B, DLGAP1

Transcription factor: ZNF502 (zinc finger protein 502)
